# intracellular protein-containing complex

Organism: Canis lupus familiaris
Source: Gene Ontology annotations
Aspect: cellular component
Further genes annotated only to more specific terms: 860
Evidence codes: IEA electronic annotation

A protein-containing complex located intracellularly.

Genes annotated directly: part of, IEA (6):
- ASPSCR1 (ASPSCR1 tether for SLC2A4, UBX domain containing)
- EEF1E1 (eukaryotic translation elongation factor 1 epsilon 1)
- STK11 (serine/threonine kinase 11)
- STRADA (STE20 related adaptor alpha)
- VCP (valosin containing protein)
- VCPKMT (valosin containing protein lysine methyltransferase)

Identifier: GO:0140535
Parent terms: is a protein-containing complex
Child terms with annotated genes: ubiquitin ligase complex (290); proteasome complex (71); cytosolic tRNA wobble base thiouridylase complex (2); fatty acid synthase complex (1); proteasome core complex (34); cAMP-dependent protein kinase complex (8); CAAX-protein geranylgeranyltransferase complex (1); calcium- and calmodulin-dependent protein kinase complex (3); calcineurin complex (1); protein kinase CK2 complex (3); aminoacyl-tRNA synthetase multienzyme complex (10); protein N-acetylglucosaminyltransferase complex (1); proteasome core complex, alpha-subunit complex (18); TRAPP complex (16); CCR4-NOT complex (15); CCR4-NOT core complex (5); beta-catenin destruction complex (9); RNA polymerase complex (97); glutamyl-tRNA(Gln) amidotransferase complex (3); BLOC complex (15); protein acetyltransferase complex (92); ubiquitin conjugating enzyme complex (9); mannosyltransferase complex (6); nucleotide-activated protein kinase complex (10); guanyl-nucleotide exchange factor complex (25); 4-aminobutyrate transaminase complex (1); ribonuclease H2 complex (3); CBM complex (5); Bcl3-Bcl10 complex (1); I-kappaB/NF-kappaB complex (3); elongator holoenzyme complex (6); RNA cap binding complex (23); aryl hydrocarbon receptor complex (7); TOR complex (11); DNA polymerase complex (17); DBIRD complex (2); methionine adenosyltransferase complex (2); nonhomologous end joining complex (7); CRD-mediated mRNA stability complex (4); tRNA-splicing ligase complex (7); centralspindlin complex (2); cytosolic [4Fe-4S] assembly targeting complex (7); ciliary transition fiber (7); BORC complex (8); protein folding chaperone complex (42); centriolar subdistal appendage (6); endonuclease complex (46)
